hsa-miR-21
Homo sapiens, miRecords validated targets

Validated targets (48):
- CFL2 (cofilin 2): PMID 17991735
- SLC16A10 (solute carrier family 16 member 10): PMID 17991735
- APAF1 (apoptotic peptidase activating factor 1): PMID 17991735, 18829576
- RASGRP1 (RAS guanyl releasing protein 1): PMID 19264808
- DAXX (death domain associated protein): PMID 18829576
- CDK6 (cyclin dependent kinase 6): PMID 17991735
- LRRFIP1 (LRR binding FLII interacting protein 1): PMID 19559015
- ACTA2 (actin alpha 2, smooth muscle): PMID 17991735
- PPIF (peptidylprolyl isomerase F): PMID 11829576
- SOX5 (SRY-box transcription factor 5): PMID 19013014
- FAS (Fas cell surface death receptor): PMID 17991735
- TPM1 (tropomyosin 1): PMID 17363372
- PRRG4 (proline rich and Gla domain 4): PMID 17991735
- SESN1 (sestrin 1): PMID 17991735
- TGFB1 (transforming growth factor beta 1): PMID 19264808
- JAG1 (jagged canonical Notch ligand 1): PMID 19398721
- TP63 (tumor protein p63): PMID 11829576
- RECK (reversion inducing cysteine rich protein with kazal motifs): PMID 18794849, 18591254, 20154725
- MARCKS (myristoylated alanine rich protein kinase C substrate): PMID 19302977
- TGFBR2 (transforming growth factor beta receptor 2): PMID 18829576, 19906824
- SGK3 (serum/glucocorticoid regulated kinase family member 3): PMID 17991735
- CDKN1A (cyclin dependent kinase inhibitor 1A): PMID 17991735
- TIMP3 (TIMP metallopeptidase inhibitor 3): PMID 18591254
- IL6R (interleukin 6 receptor): PMID 17991735
- NFIB (nuclear factor I B): PMID 18384814
- FAM3C (FAM3 metabolism regulating signaling molecule C): PMID 17991735
- E2F1 (E2F transcription factor 1): PMID 19906824
- HIPK3 (homeodomain interacting protein kinase 3): PMID 17991735
- HNRNPK (heterogeneous nuclear ribonucleoprotein K): PMID 11829576, 18829576
- SERPINB5 (serpin family B member 5): PMID 18270520
- RASA1 (RAS p21 protein activator 1): PMID 19264808
- JMY (junction mediating and regulatory protein, p53 cofactor): PMID 18829576
- SOCS5 (suppressor of cytokine signaling 5): PMID 17991735
- RP2 (RP2 activator of ARL3 GTPase): PMID 17991735
- PELI1 (pellino E3 ubiquitin protein ligase 1): PMID 20167875
- CDC25A (cell division cycle 25A): PMID 19826040
- TGFBR3 (transforming growth factor beta receptor 3): PMID 11829576
- NTF3 (neurotrophin 3): PMID 22019057
- GLCCI1 (glucocorticoid induced 1): PMID 17991735
- MTAP (methylthioadenosine phosphorylase): PMID 19013014
- TP53BP2 (tumor protein p53 binding protein 2): PMID 18829576
- PPARA (peroxisome proliferator activated receptor alpha): PMID 20693317
- BMPR2 (bone morphogenetic protein receptor type 2): PMID 17991735, 11829576, 19578724
- PDCD4 (programmed cell death 4): PMID 18372920, 18270520, 17968323, 17991735, 19013014, 18850008, 19264808, 19276261, 19906824
- STAT3 (signal transducer and activator of transcription 3): PMID 21381024
- TOPORS (TOP1 binding arginine/serine rich protein, E3 ubiquitin ligase): PMID 11829576
- BTG2 (BTG anti-proliferation factor 2): PMID 17991735, 19546886
- PTEN (phosphatase and tensin homolog): PMID 18850008, 19906824; PMID 19175831
